Gene list: PMC8337049-Table 2.xlsx-H1N1-infected monocyte-ATF3 ATF3
Species: Homo sapiens
Database: Enrichr library Rummagene transcription factors
Study: PMC8337049
Set type: gene sets mined from supplementary tables of open-access papers
Resource: https://rummagene.com/

Genes (39):
- IFNA5 (interferon alpha 5)
- IFNA13 (interferon alpha 13)
- DEFB1 (defensin beta 1)
- IFI27L1 (interferon alpha inducible protein 27 like 1)
- IFIT1 (interferon induced protein with tetratricopeptide repeats 1)
- CCL8 (C-C motif chemokine ligand 8)
- IFNA4 (interferon alpha 4)
- RSAD2 (radical S-adenosyl methionine domain containing 2)
- IFNB1 (interferon beta 1)
- IFNA16 (interferon alpha 16)
- OAS2 (2'-5'-oligoadenylate synthetase 2)
- IFNA10 (interferon alpha 10)
- IFNA7 (interferon alpha 7)
- TENT5A (terminal nucleotidyltransferase 5A)
- IFNA6 (interferon alpha 6)
- IFI35 (interferon induced protein 35)
- IFITM1 (interferon induced transmembrane protein 1)
- IFNA2 (interferon alpha 2)
- IFNA14 (interferon alpha 14)
- CXCL10 (C-X-C motif chemokine ligand 10)
- IFNA17 (interferon alpha 17)
- RIGI (RNA sensor RIG-I)
- IFI27L2 (interferon alpha inducible protein 27 like 2)
- IFNA1 (interferon alpha 1)
- IFI27 (interferon alpha inducible protein 27)
- IFITM2 (interferon induced transmembrane protein 2)
- IFITM3 (interferon induced transmembrane protein 3)
- IFIT2 (interferon induced protein with tetratricopeptide repeats 2)
- IFNA21 (interferon alpha 21)
- OASL (2'-5'-oligoadenylate synthetase like)
- IFIT3 (interferon induced protein with tetratricopeptide repeats 3)
- HERC6 (HECT and RLD domain containing E3 ubiquitin protein ligase family member 6)
- IFIT1B (interferon induced protein with tetratricopeptide repeats 1B)
- TNFSF13B (TNF superfamily member 13b)
- IFI44L (interferon induced protein 44 like)
- ISG20 (interferon stimulated exonuclease gene 20)
- TNFSF10 (TNF superfamily member 10)
- IFNA8 (interferon alpha 8)
- NCOA7 (nuclear receptor coactivator 7)
